cellular response to mechanical stimulus
Bos taurus, Gene Ontology annotations

Any process that results in a change in state or activity of a cell (in terms of movement, secretion, enzyme production, gene expression, etc.) as a result of a mechanical stimulus.

Identifier: GO:0071260
Synonyms: cellular mechanical stimulus response
Parent terms: is a response to mechanical stimulus; is a cellular response to abiotic stimulus; is a cellular response to external stimulus
Aspect: biological process
Evidence codes: IEA electronic annotation; IMP mutant phenotype; ISS sequence or structural similarity

Genes annotated directly (4):
- AQP1 (aquaporin 1): involved in, ISS
- PDE2A (phosphodiesterase 2A): involved in, ISS
- PECAM1 (platelet and endothelial cell adhesion molecule 1): involved in, IMP (occurs in aortic endothelial cell) PMID:15985432; IEA
- TMEM150C (transmembrane protein 150C): involved in, ISS

Genes annotated directly: involved in, IEA (24):
- TNFRSF1A (TNF receptor superfamily member 1A)
- MAP3K2 (mitogen-activated protein kinase kinase kinase 2)
- TLR7 (toll like receptor 7)
- CD40 (CD40 molecule)
- IL1B (interleukin 1 beta)
- KCNK4 (potassium two pore domain channel subfamily K member 4)
- TNFSF14 (TNF superfamily member 14)
- MAP3K1 (mitogen-activated protein kinase kinase kinase 1)
- FADD (Fas associated via death domain)
- TLR8 (toll like receptor 8)
- A0AAF6YHR7
- IRF1 (interferon regulatory factor 1)
- ANKRD1 (ankyrin repeat domain 1)
- TNFRSF8 (TNF receptor superfamily member 8)
- MAP3K14 (mitogen-activated protein kinase kinase kinase 14)
- CHEK1 (checkpoint kinase 1)
- CASP2 (caspase 2)
- MAPK3 (mitogen-activated protein kinase 3)
- BAK1 (BCL2 antagonist/killer 1)
- F11R (F11 receptor)
- GADD45A (growth arrest and DNA damage inducible alpha)
- COL1A1 (collagen type I alpha 1 chain)
- TLR3 (toll like receptor 3)
- TMEM87A (transmembrane protein 87A)
